Organism: Drosophila melanogaster
Source: Gene Ontology annotations
Aspect: biological process
Evidence codes: IBA biological aspect of ancestor; IDA direct assay; IMP mutant phenotype

Genes annotated directly (1):
- Syt7 (Synaptotagmin 7): involved in, IDA (occurs in neuromuscular junction) PMID:32343229; IMP (occurs in neuromuscular junction) PMID:32343229

Genes annotated directly: involved in, IBA (4):
Fife, Rim, Syt1, Sytalpha

Further genes annotated to more specific terms (6):
- BicD (Bicaudal D)
- GABA-B-R2 (metabotropic GABA-B receptor subtype 2)
- mop (myopic)
- NFAT (NFAT nuclear factor)
- Rab3GAP1 (RAB3 GTPase activating protein subunit 1)
- Rap1 (Rap1 GTPase)

GO term: regulation of synaptic vesicle exocytosis
Any process that modulates the frequency, rate or extent of synaptic vesicle exocytosis.
Identifier: GO:2000300
Parent terms: is a regulation of neurotransmitter secretion; is a regulation of regulated secretory pathway
Regulates: regulates synaptic vesicle exocytosis
Child terms with annotated genes: regulation of calcium ion-dependent exocytosis of neurotransmitter (2); negative regulation of synaptic vesicle exocytosis (3); positive regulation of synaptic vesicle exocytosis (1)
